# Mammary Neoplasms

Organism: Homo sapiens
Source: DisGeNET, curated associations
Class: Neoplastic Process

Associated genes (527):
TP53 MMP1 MAP3K1 ZNF366 ATM BRCA1 BRCA2 CDKN2A ERBB2 ERBB3 ESR1 FGFR2 MTOR PIK3CA PTEN TERT CHEK2 PALB2 BARD1 HRAS RELA BRIP1 MED12 FBXW7 NAT2
PARP1 AKT1 ALK BIRC5 AR CCND1 BCL2 CAV1 CDH1 CDKN1B CTNNB1 CYP1A1 CYP1B1 CYP19A1 EGF EGFR ESR2 ETV4 EZH2 FASN FN1 GJA1 GPER1 GSTP1 HIF1A
FOXA1 IGF1 IGF1R IL6 CXCL8 KDR LEP MDM2 MMP2 MMP9 MMP14 MTHFR PAK1 PGR ABCB1 SERPINB5 PTGS2 PTHLH RAD51 RB1 CXCL12 SOD2 SPP1 SRC STAT3
AURKA TNF TOP2A VDR VEGFC CXCR4 NCOA3 BAP1 TNFSF10 ABCG2 FOXP3 AHR CST6 NQO1 FGF3 NRG1 JUN PAEP TGM2 WT1 WWOX CASP8 COMT NOTCH1 SFRP1
SLC2A1 SNAI2 STAT5A ZEB1 VIM PPM1D MIR200C BAX CCNE1 CYP17A1 E2F1 ESRRA FGFR1 IFNG LEPR MKI67 MMP3 ABCC1 NOS2 SNAI1 SNCG TFAP2A CLDN1 DKK1 RNF115
CYP3A4 DNMT1 ETS2 F3 NOS3 NOTCH3 RARB SLC5A5 TYMS XRCC3 APOBEC3B HOXB13 MIR205 BMP2 CAT CSF2 FOXM1 FOS HSP90AA1 IL10 KRAS NOTCH2 KLK10 RARA TBX3
BCAR3 NDRG1 IL24 SLC39A6 MIR146A MIR206 MIR221 JAG1 AREG BAG1 DNMT3B DPYD FLT1 GPX1 HMMR HP IGFBP7 IL1B MDM4 YBX1 PIN1 TGFBR2 THBS1 TP73 STC2
NCOA1 YAP1 AGR2 CTCF HPSE EPB41L3 SIRT1 TOX3 MTDH MIR10B ABL1 CD74 CHEK1 CSF1 CYP2D6 DSC3 LPAR1 EPOR FGF4 GZMB HMOX1 IBSP IGFBP5 KIT KRT8
KRT18 MST1 PHB1 RAF1 SULT1A1 NCOR1 SETD2 LEF1 H19 MALAT1 BCAR4 AKT2 APRT BMP4 CDH5 CLDN4 CRHR1 CSF3 ENO1 FGF10 FHL2 GPX4 GRB7 IDO1 KCNH1
KRT5 MFGE8 MIF MTR SLC67A1 PDGFA PIM1 MAP2K7 SFRP2 SFRP5 SHMT1 SLC2A5 NR2F1 TP53BP1 TP53BP2 XRCC2 EXO1 ADAMTS1 RB1CC1 ZEB2 GPNMB FST NCOA2 NISCH JMJD6
CADM1 DLL4 TRERF1 EMSY ADAM33 PPARGC1B MIR126 MIR145 MIR214 MIR222 MIR342 ADAM10 ARF1 ARHGDIA BCHE BCL2A1 BMPR2 C1QBP CCNH CD40 CDA CENPF CFL1 CPT1A CSF1R
CYP24A1 DDIT3 DNMT3A EDNRB EEF2 EP300 EPHB4 EFEMP1 GPI CXCL2 CXCL3 H2AX HHEX HOXB9 HRG HES1 KRT14 STMN1 MAL MME NOTCH4 SERPINB2 PDPK1 PDZK1 RAD51C
RBM3 RPS6KB2 CCL20 TFRC ICAM5 WNT10B TFPI2 CUL5 KMT2D NRIP1 H2BC4 RAD54L SYNJ2 PRC1 MRPL19 TUBB3 PHGDH HEYL ANGPTL4 EVL FTO MED28 SLC2A10 STXBP4 MIR141
MIR200B MIR301A MNX1-AS1 OCLN ACHE ACTA2 ACVR1 ADAR AFP ALDOA NUDT2 BIRC2 ARAF ATP7B CASP7 CDH2 CLIC1 CNR2 COL7A1 DES DHFR DIO3 EEF1B2 EFNA1 ELK3
NR2F6 FBL MECOM FABP7 FLNA GDF10 GNAI2 GPX2 GRIK2 GUCY1A2 H1-2 HADHB HIC1 HNRNPK HNRNPL HOXD11 HSPA1B IFNB1 IGBP1 EIF6 JAG2 LDHB LLGL2 LLGL1 LOXL2
LSP1 MAN2C1 MEIS1 CXCL9 MT3 MYH9 PPP1R12B NDUFS3 NFKBIA NMBR NQO2 NRCAM ROR1 PDE2A PLA2G4A PTGS1 PTPRD NECTIN2 RAD51B RECQL RGS2 RPL23A RPL31 RPLP2 RPS4X
RPS6 RPS7 RPS8 RRAD RXRB SIM1 SLC2A2 SREBF2 TLE3 TXN UPK1B UMPS VEGFB NSD2 DAP3 DEK ELP1 PER3 EIF2S2 ARTN SLC16A3 SLC28A1 REPS2 THEMIS2 H6PD
AKAP12 TCL1B ZNF432 STARD8 ZC3H11A LRRC37A TANK HNRNPR APC2 TNIP1 UBD LAMTOR5 SLCO1B1 LBX1 B4GAT1 UBE2C DEPP1 BTN3A2 ZNF365 CCT5 KLHDC10 VPS39 SYNE1 COTL1 HEY1
HEY2 SETBP1 RIBC2 PABPC1 CLUL1 DLL1 MRPS28 MRPL13 ITSN2 MRPS7 MRPS23 RMND1 ELP3 PCDHGB6 CMC2 MRPS22 GALNT16 ARRDC3 ZSWIM5 LGR6 TRMT11 RIC8A FKBPL MRPL9 DYNC2H1
LIMD2 ATG10 L3MBTL3 TMEM25 RSPO3 H2BC12 CTU1 MACIR RCCD1 ALKBH8 ATP6AP1L LDHAL6B FOXQ1 LRRC3B KLHDC7A FLACC1 METTL6 SPATA18 UBLCP1 CD109 RALYL TAFA4 FGD5 NOP9 DTX3
NUDT17 APOBEC3A NSUN6 RNF182 SNX32 ANKRD34A ZNF404 SLC10A6 CTU2 LINC00671 PLEKHD1 HAPLN4 MIR101-2 MIR10A MIR127 MIR132 MIR152 MIR24-2 MIR29A MIR345 LRRC37A2 MIR31HG MIR429 MIR489 KANSL1-AS1
NORAD ZNF667-AS1

UMLS: C1458155
